PHF1 (PHD finger protein 1)
Homo sapiens, ChEA3 tissue library, circulatory

Content: genes co-expressed with the factor in samples of this tissue

Co-expressed genes (300):
SYNGR1 ZNF865 TBC1D17 ACBD4 SH2B1 ZNF517 IDUA VPS9D1 GNPTG TMEM259 RFNG NTN5 ZNF580 RING1 ABHD14A FHIP2B PLD3 USP20 NLGN2 OCEL1 TNFSF12 LIME1 TMEM175 SLC10A3 TUBG2
MMP24OS MAP1LC3A ZFTRAF1 NPEPL1 P4HTM TMEM8B ZNF692 FLT3LG KAT2A CAMTA2 HEXD GAMT KMT5C DXO EEIG1 MAP2K7 TRAPPC14 FHIP1B FAM234A FBXL15 SPPL2B GLI4 SAXO4 TMEM256-PLSCR3 SSH3
DNAJC4 ECH1 PCED1A ARSA PPP1R12C MYPOP REEP2 ZNF575 CC2D1A MAP3K10 PEX39 ABHD8 MED25 PIGZ PDK2 DPP7 MIGA2 CUEDC1 HSD11B1L HSD17B1 NAT14 MAN2B1 SGSH CST3 SCNN1D
TMEM143 SPATA20 CRTC1 SLC26A11 RAB24 OXLD1 UBALD1 EVI5L ZER1 DENND6B RECQL5 SIRT2 SIGIRR RHOT2 ENTREP3 TESK1 ZFYVE27 PLEKHH3 TOR2A WBP2 SIX5 SDF4 RP4-800G7.2 CCDC183 CCDC106
SPHK2 TMUB2 ACADVL CDK5RAP3 ULK1 BCORL1 UCN D2HGDH SHISA4 PTOV1 SULT1A3 LRFN3 CYSRT1 TPRA1 TEPSIN MPND TCIRG1 CSNK1D LRRC56 TEN1-CDK3 RHBDL1 R3HDM4 THAP8 ZFPM1 C11orf68
SHARPIN MOSPD3 MIR1199 RNF208 RP11-5A19.5 NAT9 PEX11G LCAT DGAT1 FBXL9P NME4 MARK4 GAA ASMTL ZNF219 NAGLU ENGASE TNFSF9 GGA1 TMEM240 INCA1 GRN PCSK4 ALKBH7 POMT1
RP11-274B21.3 NUCB1 OTUD5 SLC45A1 TMEM94 WBP1 NECAB3 COL11A2 BAD ZFHX2 SNRNP70 FBXL8 CTSD ZNF446 NME3 GPR137 DNAJB2 ZNF687 SEMA4G SDR39U1 HAGHL PI4KAP1 PLCD3 ATG4B MST1
HOXB2 FASTK TRADD TOLLIP MCOLN1 MAP7D1 FAM50A ZDHHC8 LRRC75B FAAP20 ATP6V0C ZMIZ2 MAPK7 WIZ ZBTB4 PI4KAP2 ZBTB48 SELENOO UNC119 NAA80 CYB5R3 PANX2 SLC39A13 ZNF707 PIP5KL1
SAT2 SYVN1 PRICKLE3 SAP25 MINK1 CLDN15 TP53I13 FRS3 EPN1 ABCA7 RRAS ABHD16B IQSEC2 AC112497.1 CTU1 MED29 SPSB3 SCAMP4 NR1H2 REX1BD TRIM74 ACSF2 PGAP3 LHPP CLBA1
CACNB1 DUSP8P5 CCS LMF2 LMF1 G6PC3 ZBTB45 PGLS LMTK3 ZNF524 ATP5F1D USP21 PPIL2 HDAC10 RP11-274B21.4 TMEM129 TAB1 ZNF513 RTL8A FAM229A TMUB1 ZNF444 HSD17B1P1 PRR7 KIFC2
ADAMTS13 RP11-274B21.2 CFAP184 NACAD RP4-669L17.8 C19orf81 SAMD10 ZNF821 TRMT2A NPDC1 AGTRAP CCDC102A POLD4 WHR1 AC004754.3 CLCN7 RUSC1 CASTOR1 DTX3 SLC9A5 THAP7 STARD3 SAPCD1 FKBP8 NRSN2
SLC33A2 COASY ZNHIT2 ENDOV TMEM161A ZNF784 ANKRD11 ABTB1 SAMD4B ASIC3 SP2 TSNAXIP1 BORCS8-MEF2B COMTD1 TJAP1 RPL13AP20 ACAP3 BAIAP2 TRIP6 TOM1 MED15 HCG4P3 TBC1D3D UBL7 PCED1B
